# negative regulation of syncytium formation by plasma membrane fusion

Organism: Mus musculus
Source: Gene Ontology annotations
Aspect: biological process
Evidence codes: IEA electronic annotation; IGI genetic interaction; IMP mutant phenotype; ISO sequence orthology

Any process that decreases the frequency, rate or extent of the formation of a syncytium, a mass of cytoplasm containing several nuclei enclosed within a single plasma membrane, by the fusion of the plasma membranes of two or more individual cells.

Genes annotated directly (4):
- Synb (syncytin b): involved in, ISO
- Rapgef3 (Rap guanine nucleotide exchange factor (GEF) 3): involved in, IEA; ISO
- Nfe2 (nuclear factor, erythroid derived 2): acts upstream of or within, IGI with Gcm1 (negatively regulates syncytium formation by cell-cell fusion) PMID:21558372; IMP (negatively regulates syncytium formation by cell-cell fusion) PMID:21558372
- Syna (syncytin a): involved in, ISO

Further genes annotated to more specific terms (51):
Rpl35, Rpl23, Rplp2, Rpl18, Rpl7a, Rpl3l, Rpl41, Rpl39, Rpl29, Rpl30, Rpl11, Rpl26, Cflar, Rpl10a, Stat1, Rpl21, Rpl6, Rpl37, Rpl32, Rpl13a, Rpl14, Rpl12, Il36g, Rpl34, Rpl37a,
Rpl27, Rpl31, Rpl18a, Rpl35a, Rpl8, Rpl24, Rplp1, Cxcl10, Rplp0, Rpl23a, Rpl36, Rpl15, Rpl4, Uba52, Rpl17, Rpl9, Rpl28, Rpl27a, Rpl19, Rpl7, Rpl5, Rpl36a, Rpl13, Rpl10, Tmem182,
Rpl38

Identifier: GO:0034242
Parent terms: is a negative regulation of cellular component organization; is a regulation of syncytium formation by plasma membrane fusion
Regulates: negatively regulates syncytium formation by cell-cell fusion
Child terms with annotated genes: negative regulation of macrophage fusion (1); negative regulation of myoblast fusion (50)
